FBXO3-DT
Homo sapiens, Enrichr library lncHUB lncRNA Co-Expression

Set type: genes whose expression correlates most with the named gene across public RNA-seq samples
Resource: https://amp.pharm.mssm.edu/lnchub/

Genes (100):
- FXYD6-FXYD2 (FXYD6-FXYD2 readthrough)
- C10orf62 (chromosome 10 open reading frame 62)
- HCFC1R1 (host cell factor C1 regulator 1)
- AMN (amnion associated transmembrane protein)
- PDZK1IP1 (PDZK1 interacting protein 1)
- CYB5D2 (cytochrome b5 domain containing 2)
- SPMIP1 (sperm microtubule inner protein 1)
- SIRT3 (sirtuin 3)
- PDF (peptide deformylase, mitochondrial)
- GALNT14 (polypeptide N-acetylgalactosaminyltransferase 14)
- SLC47A1 (solute carrier family 47 member 1)
- ACMSD (aminocarboxymuconate semialdehyde decarboxylase)
- HOXA3 (homeobox A3)
- GALNT11 (polypeptide N-acetylgalactosaminyltransferase 11)
- SHMT1 (serine hydroxymethyltransferase 1)
- ACBD4 (acyl-CoA binding domain containing 4)
- TSPAN33 (tetraspanin 33)
- TMEM139 (transmembrane protein 139)
- CYS1 (cystin 1)
- DHRS12 (dehydrogenase/reductase 12)
- SCRN2 (secernin 2)
- GGT1 (gamma-glutamyltransferase 1)
- MSRB1 (methionine sulfoxide reductase B1)
- DYNC2LI1 (dynein cytoplasmic 2 light intermediate chain 1)
- OCIAD2 (OCIA domain containing 2)
- CYREN (cell cycle regulator of NHEJ)
- LYG1 (lysozyme g1)
- ITM2B (integral membrane protein 2B)
- CDK10 (cyclin dependent kinase 10)
- BDH2 (3-hydroxybutyrate dehydrogenase 2)
- SPATA4 (spermatogenesis associated 4)
- LIAT1 (ligand of ATE1)
- HEXIM2 (HEXIM P-TEFb complex subunit 2)
- COG8 (component of oligomeric golgi complex 8)
- SLC3A1 (solute carrier family 3 member 1)
- C16orf86 (chromosome 16 open reading frame 86)
- FXYD2 (FXYD domain containing ion transport regulator 2)
- PDZK1 (PDZ domain containing 1)
- GPRC5C (G protein-coupled receptor class C group 5 member C)
- NIT2 (nitrilase family member 2)
- RSPH14 (radial spoke head 14 homolog)
- HNF1B (HNF1 homeobox B)
- RDH5 (retinol dehydrogenase 5)
- TMEM176B (transmembrane protein 176B)
- SDSL (serine dehydratase like)
- OGDHL (oxoglutarate dehydrogenase L)
- TRABD2B (TraB domain containing 2B)
- DRC4 (dynein regulatory complex subunit 4)
- TMEM140 (transmembrane protein 140)
- CRYZ (crystallin zeta)
- FAM149A (family with sequence similarity 149 member A)
- ANKS3 (ankyrin repeat and sterile alpha motif domain containing 3)
- SLC17A1 (solute carrier family 17 member 1)
- KCP (kielin cysteine rich BMP regulator)
- CLCN5 (Cl-/H+ antiporter 5)
- LYRM9 (LYR motif containing 9)
- MYOM3 (myomesin 3)
- SLCO4C1 (solute carrier organic anion transporter family member 4C1)
- GLYAT (glycine-N-acyltransferase)
- SLC2A11 (solute carrier family 2 member 11)
- VPS37D (VPS37D subunit of ESCRT-I)
- SMTNL2 (smoothelin like 2)
- PJVK (pejvakin)
- GGTLC2 (gamma-glutamyltransferase light chain 2)
- PDK2 (pyruvate dehydrogenase kinase 2)
- TNFSF12-TNFSF13 (TNFSF12-TNFSF13 readthrough)
- ACAD10 (acyl-CoA dehydrogenase family member 10)
- ATP5PD (ATP synthase peripheral stalk subunit d)
- CATIP (ciliogenesis associated TTC17 interacting protein)
- SLC25A11 (solute carrier family 25 member 11)
- FAM131C (family with sequence similarity 131 member C)
- ENTREP2 (endosomal transmembrane epsin interactor 2)
- FAHD1 (FAH domain containing oxaloacetate decarboxylase 1)
- CCDC198 (coiled-coil domain containing 198)
- SPAG7 (sperm associated antigen 7)
- CLTRN (collectrin, amino acid transport regulator)
- ACSM2A (acyl-CoA synthetase medium chain family member 2A)
- METTL27 (methyltransferase like 27)
- PREPL (prolyl endopeptidase like)
- TNFSF13 (TNF superfamily member 13)
- TINAG (tubulointerstitial nephritis antigen)
- MIEF2 (mitochondrial elongation factor 2)
- COQ9 (coenzyme Q9)
- CLYBL (citramalyl-CoA lyase)
- BICC1 (BicC family RNA binding protein 1)
- HOGA1 (4-hydroxy-2-oxoglutarate aldolase 1)
- SLC22A24 (solute carrier family 22 member 24)
- LRRC75B (leucine rich repeat containing 75B)
- NAT8 (N-acetyltransferase 8 (putative))
- TPK1 (thiamin pyrophosphokinase 1)
- ENKD1 (enkurin domain containing 1)
- SAMD14 (sterile alpha motif domain containing 14)
- IMPA2 (inositol monophosphatase 2)
- TNFRSF12A (TNF receptor superfamily member 12A)
- RBKS (ribokinase)
- PKHD1 (PKHD1 ciliary IPT domain containing fibrocystin/polyductin)
- ECI1 (enoyl-CoA delta isomerase 1)
- SLC22A11 (solute carrier family 22 member 11)
- TMEM176A (transmembrane protein 176A)
- SULT1C4 (sulfotransferase family 1C member 4)
